# UGCCCUA

Organism: Homo sapiens
Source: miEAA, miRBase Seed family mature

microRNAs (1):
- hsa-miR-3157-3p
